arachidonate 8,9-epoxygenase activity
Rattus norvegicus, Gene Ontology annotations

Catalysis of an NADPH- and oxygen-dependent reaction that converts arachidonic acid to cis-8,9-epoxyeicosatrienoic acid.

Identifier: GO:0106302
Synonyms: arachidonic acid 8,9-epoxygenase activity
Parent terms: is a arachidonate epoxygenase activity
Aspect: molecular function
Evidence codes: IEA electronic annotation

Genes annotated directly: enables, IEA (4):
Cyp1b1, Cyp2c23, Cyp1a1, Cyp2c11
